# TCF4 (transcription factor 4)

Organism: Homo sapiens
Source: ChEA3 tissue library, innate immunity
Content: genes co-expressed with the factor in samples of this tissue

Co-expressed genes (299):
ZDHHC17, CCDC186, RGS7, CLEC4C, SLC9C2, PHEX, DCK, JCHAIN, PLCXD2, KCNK1, KCNK10, FCHSD2, CD2AP, UGCG, STRBP, KLHL33, CUX2, INPP4A, RPS24P17, MMRN1, OFD1, RP11-356M20.1, ERLN, L3MBTL3, HMHB1,
PLAC8, IRF8, ITM2C, RP11-100G15.10, RABGAP1L, ZFAT, GRAMD1B, COL24A1, KCNA5, DHTKD1, AC005041.11, SLC12A3, CCDC50, AC008984.6, SMC6, SLC15A4, FHIP1A, OVOS2P, TDRD1, EPHB1, WDR64, SEL1L3, SMPD3, TTC39A, IL18R1,
GPATCH11, VIPR2, C12orf75, MTMR1, MRPS31P5, TARBP1, LDC1P, SLA2, P2RY14, PLXNA4, NLRP7, WDR49, IGHD3-3, MDN1, MRPL51P2, CHML, BTAF1, AJAP1, SCAMP5, BCL7A, LAMP5, LILRA4, CARD11, GAPT, POLB,
MAP1A, NPM1P25, AC007253.1, TRBV1, KLRF2, ARL5C, PTPRS, ATP8A1, VASH2, MYOM1, USP24, SMIM5, GZMB, TMIGD2, SYCP2L, BNIP3P41, HNRNPA1L2, SENP6, BCL11A, ASAH2, SIDT1, CA8, ZNF22, ABHD15, CTD-2117L12.3,
ERN1, GPR39, NGLY1, NR5A1, PFKFB2, SPIB, SDK2, CTD-2547E10.6, AZIN2, TXNDC5, EPHA2, NIBAN3, MAP2K6, AC018634.9, ZNF852, RUNX2, CCR2, MRPS31P4, CIB2, ZNF705EP, MLECP1, MZB1, S100PBP, PPM1J, SLC38A1,
KIRREL3, BEND6, PACSIN1, CLIC3, N4BP2, TRIM44, NEFLP1, CUL4B, RANBP6, IGHD2-15, SLC25A47P1, CYP2C8, GRIN1, MYCL, LANCL1, OR13E1P, KCTD19, ZBTB33, ETS1, PLVAP, IDH3A, YPEL1, AFF3, BTLA, COL26A1,
HEATR5B, COBLL1, RP5-1092L12.2, RHEX, BSPRY, NOTCH4, EIF4ENIF1, ATXN7L3B, PLD4, OR3A3, HERPUD1, EEF1A1, PATZ1, LRRC36, ARHGAP42, PAIP2B, LL22NC03-30E12.13, RPS6KA4, ITCH, SCML2, RPS23, SRSF8, DMTF1, KRT8P5, RPL6,
CRYM, HSPE1P18, RPL38P3, RPS3A, PCMTD1, PDCD4, DAAM1, KCNH8, TRAV22, FRYL, HRNR, E2F5, SH2D7, SSX2IP, KCNK16, RP11-203M5.6, ENAM, RP1-164L12.1, SETBP1, TRAF4, NIPA1, ANGEL2, PHC3, RP11-146E23.2, MPEG1,
LRBA, CEP128, CYFIP2, CDY6P, ANKIB1, HNRNPA1, JAZF1, PDXP, SF3A3P2, ATP8B2, AC026348.1, ALDH5A1, PTCRA, HIGD1A, KLHL13, RAP1GAP2, TATDN3, RPSAP41, ZBTB18, SERPINF1, CCNB1IP1, ABHD17B, FLNB, GPX7, FMO2,
DSN1, SCT, CCDC14, RP4-799P18.5, GTF2I, RIMS3, CARMIL2, THNSL1, USP9YP32, USP9YP7, OR5AN1, ARID1B, DIPK2A, ATOSA, RP11-256K9.1, CCP110, KCNG2, EIF4B, UBE2J1, PAFAH2, KCNK17, TUT4, GUCY1A1, CCDC146, DDX17,
RPL39P6, CFAP97, CLCN5, PCNT, STAMBPL1, CEP97, SUB1, HSP90B1, TIA1, MYO9A, SEPTIN1, TMX3, SEMA5A, BLNK, AC009237.11, SLC7A6, DERL3, C4BPAP2, WDFY2, GUCY2D, SLC12A2, MAN1A2, PTK7, MTND1P16, RP11-90P16.1,
CBFA2T3, MROH9, USP9Y, RYR3, CPLANE1, CSN1S1, LZTFL1, SRSF10, TMEM8B, LDLRAD4, CPLX1, SMU1, LIG3, SP4, SET, RASD1, COBL, MBTD1, MIA3, AKAP9, ZNF253, C5orf34, APPL1, ADD3
